microRNA set: P04374 5HT2 type receptor mediated signaling pathway
Species: Rattus norvegicus
Database: miEAA, miRWalk Pathways mature

microRNAs (4):
rno-miR-146a-5p rno-miR-328a-3p rno-miR-128-3p rno-miR-290
